helicase activity
Danio rerio, Gene Ontology annotations

Catalysis of the reaction: ATP + H2O = ADP + phosphate, to drive the unwinding of a DNA or RNA helix.

Identifier: GO:0004386
Synonyms: ATP-dependent helicase activity
Parent terms: is a nucleic acid conformation isomerase activity; is a catalytic activity, acting on a nucleic acid; is a ATP-dependent activity
Child terms with annotated genes: DNA helicase activity (41); RNA helicase activity (55); DNA/RNA helicase activity (2)
Aspect: molecular function
Evidence codes: IBA biological aspect of ancestor; IEA electronic annotation

Genes annotated directly: enables, IEA (26):
aqr, ascc3, blm, brip1, ddx11, ddx21, dna2, helz, helz2a, helz2b, helz2c, ighmbp2, mcm3, mov10a, mov10b.1, mov10b.2, mov10l1, recql, recql5, rtel1, setx, snrnp200, twnk, upf1, wrn,
znfx1

Genes annotated directly: enables, IBA (6):
- dhx15 (DEAH-box helicase 15)
- ythdc2 (YTH domain containing 2)
- dhx33 (DEAH-box helicase 33)
- dhx29 (DExH-box helicase 29)
- tdrd9 (tudor domain containing 9)
- dhx32a (DEAH-box helicase 32a)

Further genes annotated to more specific terms (59):
- dhx30 (DExH-box helicase 30)
- ddx3xb (DEAD-box helicase 3 X-linked b)
- ddx3xa (DEAD-box helicase 3 X-linked a)
- dhx40 (DEAH-box helicase 40)
- helq (helicase, POLQ like)
- ddx17 (DEAD-box helicase 17)
- dhx37 (DEAH-box helicase 37)
- smarcal1 (SWI/SNF related, matrix associated, actin dependent regulator of chromatin, subfamily a-like 1)
- ddx39b (DExD-box helicase 39B)
- fancm (FA complementation group M)
- ddx6 (DEAD-box helicase 6)
- ercc3 (ERCC excision repair 3, TFIIH core complex helicase subunit)
- ruvbl2 (RuvB-like AAA ATPase 2)
- ddx43 (DEAD-box helicase 43)
- chd1l (chromodomain helicase DNA binding protein 1 like)
- ruvbl1 (RuvB-like AAA ATPase 1)
- tdrd12 (tudor domain containing 12)
- eif4a3 (eukaryotic translation initiation factor 4A3)
- eif4a2 (eukaryotic translation initiation factor 4A2)
- hfm1 (helicase for meiosis 1)
- dhx35 (DEAH-box helicase 35)
- dhx58 (DExH-box helicase 58)
- ddx51 (DEAD-box helicase 51)
- dhx32b (DEAH-box helicase 32b)
- g3bp1 (G3BP stress granule assembly factor 1)
- ddx39aa (DExD-box helicase 39Aa)
- mcm2 (minichromosome maintenance complex component 2)
- ddx5 (DEAD-box helicase 5)
- dhx9 (DExH-box helicase 9)
- ddx42 (DEAD-box helicase 42)
- polq (polymerase (DNA directed), theta)
- ddx20 (DEAD-box helicase 20)
- supv3l1 (SUV3-like helicase)
- pif1 (PIF1 5'-to-3' DNA helicase homolog (S. cerevisiae))
- ddx41 (DEAD-box helicase 41)
- helb (DNA helicase B)
- ddx23 (DEAD (Asp-Glu-Ala-Asp) box polypeptide 23)
- skic2 (SKI2 subunit of superkiller complex)
- recql4 (RecQ helicase-like 4)
- chtf18 (CTF18, chromosome transmission fidelity factor 18 homolog (S. cerevisiae))
- fbh1 (F-box DNA helicase 1)
- ddx52 (DExD-box helicase 52)
- mcm8 (minichromosome maintenance 8 homologous recombination repair factor)
- ddx55 (DEAD-box helicase 55)
- dhx36 (DEAH-box helicase 36)
- mcm9 (minichromosome maintenance 9 homologous recombination repair factor)
- ddx4 (DEAD-box helicase 4)
- ddx61 (DEAD (Asp-Glu-Ala-Asp) box helicase 61)
- ddx24 (DEAD-helicase 24)
- dhx57 (DExH-box helicase 57)
- si:dkey-29j8.3 (si:dkey-29j8.3)
- dhx34 (DExH-box helicase 34)
- ddx10 (DEAD-box helicase 10)
- ddx31 (DEAD-box helicase 31)
- ddx46 (DEAD-box helicase 46)
- xrcc6 (X-ray repair cross complementing 6)
- dhx8 (DEAH-box helicase 8)
- chd8 (chromodomain helicase DNA binding protein 8)
- xrcc5 (X-ray repair complementing 5)
